Phenotype: blastema
Species: Danio rerio
Database: ZFIN single-gene phenotypes, by affected structure or process
Description: A regenerating tissue composed of a proliferative mass of undifferentiated progenitor cells from which new differentiated structures arise.
Identifier: ZFA:0001270
Synonyms: regeneration blastema
Parent terms: is a regenerating tissue; part of regenerating fin
Aspect: zebrafish anatomy

Genes whose perturbation gives this phenotype (61):
- erbb3b (erb-b2 receptor tyrosine kinase 3b): (decreased size) erbb3b<t21411/t21411> (AB) ZDB-PUB-100706-1
- fgf20a (fibroblast growth factor 20a): (quality) fgf20a<zp3/zp3> ZDB-PUB-060503-2
- hspd1 (heat shock protein family D (Hsp60) member 1): (quality) hspd1<zp7/zp7> ZDB-PUB-060503-2
- mmp13a.1 (matrix metallopeptidase 13a, tandem duplicate 1): (metallopeptidase activity decreased occurrence) WT + MO3-mmp13a.1 ZDB-PUB-190906-4; (cell population proliferation decreased occurrence) WT + MO3-mmp13a.1 ZDB-PUB-190906-4
- unm_t31200: (absent) unm_t31200<t31200> (TU) ZDB-PUB-060606-1
- unm_t31207: (absent) unm_t31207<t31207> (TU) ZDB-PUB-060606-1
- unm_t31209: (hypoplastic) unm_t31209<t31209> (TU) ZDB-PUB-060606-1
- unm_t31210: (hypoplastic) unm_t31210<t31210> (TU) ZDB-PUB-060606-1
- unm_t31218: (increased amount) unm_t31218<t31218> (TU) ZDB-PUB-060606-1
- unm_t31219: (hypoplastic) unm_t31219<t31219> (TU) ZDB-PUB-060606-1
- unm_t31220: (hypoplastic) unm_t31220<t31220> (TU) ZDB-PUB-060606-1
- unm_t31225: (structure) unm_t31225<t31225> (TU) ZDB-PUB-060606-1
- unm_t31226: (hypoplastic) unm_t31226<t31226> (TU) ZDB-PUB-060606-1
- unm_t31227: (hypoplastic) unm_t31227<t31227> (TU) ZDB-PUB-060606-1
- unm_t31228: (hypoplastic) unm_t31228<t31228> (TU) ZDB-PUB-060606-1
- unm_t31230: (aplastic) unm_t31230<t31230> (TU) ZDB-PUB-060606-1
- unm_t31232: (absent) unm_t31232<t31232> (TU) ZDB-PUB-060606-1
- unm_t31263: (aplastic) unm_t31263<t31263> (TU) ZDB-PUB-060606-1
- unm_t31267: (closure) unm_t31267<t31267> (TU) ZDB-PUB-060606-1
- unm_t31269: (hypoplastic) unm_t31269<t31269> (TU) ZDB-PUB-060606-1
- unm_t31270: (aplastic) unm_t31270<t31270> (TU) ZDB-PUB-060606-1
- unm_t31276: (aplastic) unm_t31276<t31276> (TU) ZDB-PUB-060606-1
- unm_t31278: (hypoplastic) unm_t31278<t31278> (TU) ZDB-PUB-060606-1
- unm_t31281: (hypoplastic) unm_t31281<t31281> (TU) ZDB-PUB-060606-1
- unm_t31282: (hypoplastic) unm_t31282<t31282> (TU) ZDB-PUB-060606-1
- unm_t31283: (aplastic) unm_t31283<t31283> (TU) ZDB-PUB-060606-1
- unm_t31284: (absent) unm_t31284<t31284> (TU) ZDB-PUB-060606-1
- unm_t31285: (absent) unm_t31285<t31285> (TU) ZDB-PUB-060606-1
- unm_t31317: (aplastic) unm_t31317<t31317> (TU) ZDB-PUB-060606-1
- unm_t31319: (aplastic) unm_t31319<t31319> (TU) ZDB-PUB-060606-1
- unm_t31320: (aplastic) unm_t31320<t31320> (TU) ZDB-PUB-060606-1
- unm_t31321: (aplastic) unm_t31321<t31321> (TU) ZDB-PUB-060606-1
- unm_t31322: (hypoplastic) unm_t31322<t31322> (TU) ZDB-PUB-060606-1
- unm_t31324: (hypoplastic) unm_t31324<t31324> (TU) ZDB-PUB-060606-1
- unm_t31325: (hypoplastic) unm_t31325<t31325> (TU) ZDB-PUB-060606-1
- unm_t31362: (hypoplastic) unm_t31362<t31362> (TU) ZDB-PUB-060606-1
- unm_t31363: (aplastic) unm_t31363<t31363> (TU) ZDB-PUB-060606-1
- unm_t31364: (hypoplastic) unm_t31364<t31364> (TU) ZDB-PUB-060606-1
- unm_t31365: (aplastic) unm_t31365<t31365> (TU) ZDB-PUB-060606-1
- unm_t31401: (hypoplastic) unm_t31401<t31401> (TU) ZDB-PUB-060606-1
- unm_t31402: (aplastic) unm_t31402<t31402> (TU) ZDB-PUB-060606-1
- unm_t31404: (aplastic) unm_t31404<t31404> (TU) ZDB-PUB-060606-1
- unm_t31405: (hypoplastic) unm_t31405<t31405> (TU) ZDB-PUB-060606-1
- unm_t31407: (absent) unm_t31407<t31407> (TU) ZDB-PUB-060606-1
- unm_t31408: (aplastic) unm_t31408<t31408> (TU) ZDB-PUB-060606-1
- unm_t31428: (hypoplastic) unm_t31428<t31428> (TU) ZDB-PUB-060606-1
- unm_t31429: (aplastic) unm_t31429<t31429> (TU) ZDB-PUB-060606-1
- unm_t31430: (hypoplastic) unm_t31430<t31430> (TU) ZDB-PUB-060606-1
- unm_t31439: (absent) unm_t31439<t31439> (TU) ZDB-PUB-060606-1
- unm_t31478: (aplastic) unm_t31478<t31478> (TU) ZDB-PUB-060606-1
- unm_t31479: (aplastic) unm_t31479<t31479> (TU) ZDB-PUB-060606-1
- unm_t31480: (hypoplastic) unm_t31480<t31480> (TU) ZDB-PUB-060606-1
- unm_t31483: (absent) unm_t31483<t31483> (TU) ZDB-PUB-060606-1
- unm_t31484: (absent) unm_t31484<t31484> (TU) ZDB-PUB-060606-1
- unm_t31485: (absent) unm_t31485<t31485> (TU) ZDB-PUB-060606-1
- unm_t31486: (absent) unm_t31486<t31486> (TU) ZDB-PUB-060606-1
- unm_t31506: (aplastic) unm_t31506<t31506> (TU) ZDB-PUB-060606-1
- unm_t31507: (aplastic) unm_t31507<t31507> (TU) ZDB-PUB-060606-1
- unm_t31508: (absent) unm_t31508<t31508> (TU) ZDB-PUB-060606-1
- unm_t31509: (hypoplastic) unm_t31509<t31509> (TU) ZDB-PUB-060606-1
- unm_t31510: (hypoplastic) unm_t31510<t31510> (TU) ZDB-PUB-060606-1
